T helper 17(Th17) cell, Arthrosis
Homo sapiens, CellMarker 2.0

Cell Ontology: CL:0000899
Papers: Comprehensive TCR repertoire analysis of CD4 + T-cell subsets in rheumatoid arthritis. Journal of autoimmunity 2020 (PMID 32115259)
Tissue: Arthrosis
Condition: normal

Marker genes (2):
- CCR6 (C-C motif chemokine receptor 6): experiment (PMID 32115259)
- KLRB1 (killer cell lectin like receptor B1): reported as CD161; experiment (PMID 32115259)
